Relations of Homo sapiens MVB12A in curated interaction databases, through Pathway Commons

MVB12A interacts with AIDA (BioGRID) [PMID 35831314]; AKR7A2 (BioGRID) [PMID 33961781]; APEX1 (BioGRID) [PMID 28986522]; APP (BioGRID) [PMID 21832049]; ARFIP1 (BioGRID) [PMID 26344197]; AUH (BioGRID) [PMID 35831314]; BICD2 (BioGRID) [PMID 28718761]; CCAR1 (BioGRID) [PMID 35271311]; CD2AP (IntAct/BioGRID/HPRD) [PMID 16895919, 17853893, 20654576, 31413325]; CDK5R1 (IntAct/BioGRID) [PMID 28514442, 33961781]; CENPM (BioGRID) [PMID 33961781]; CEP41 (BioGRID) [PMID 26344197]; CEP55 (BioGRID) [PMID 17853893, 33961781, 35271311]; CERS2 (BioGRID) [PMID 33961781]; CFTR (IntAct) [PMID 36012204]; CHMP4B (IntAct/BioGRID) [PMID 26496610]; CIDEB (IntAct/BioGRID) [PMID 26186194, 28514442, 33961781]; GOLGA2 (BioGRID) [PMID 35271311]; GRB2 (IntAct/BioGRID) [PMID 28514442, 33961781]; HGS (BioGRID) [PMID 35271311]; HSF2BP (IntAct/BioGRID) [PMID 32296183]; IARS2 (BioGRID) [PMID 35831314]; IST1 (BioGRID) [PMID 35271311]; KCNE3 (BioGRID) [PMID 33961781]; KRAS (IntAct/BioGRID) [PMID 30194290].
MVB12A interacts with MANSC1 (IntAct/BioGRID) [PMID 28514442, 33961781]; MVB12B (BioGRID) [PMID 20654576]; OXTR (IntAct/BioGRID) [PMID 28298427]; PDCD6 (BioGRID) [PMID 27716508]; PDLIM7 (IntAct) [PMID 28514442]; PLEKHA4 (BioGRID) [PMID 31091453]; PPP1R27 (IntAct/BioGRID) [PMID 32296183]; PPP2R5B (BioGRID) [PMID 33961781]; PSME2 (BioGRID) [PMID 35831314]; PSPN (BioGRID) [PMID 33961781]; SH3KBP1 (BioGRID/HPRD) [PMID 16895919, 19531213, 20654576]; SLC25A41 (IntAct/BioGRID) [PMID 26186194, 28514442, 33961781]; SMCHD1 (BioGRID) [PMID 26344197]; SNX27 (BioGRID) [PMID 34315543]; STAM (BioGRID) [PMID 35271311]; STAM2 (BioGRID) [PMID 35271311]; TAS2R7 (IntAct/BioGRID) [PMID 26186194, 28514442, 33961781]; TNIP2 (BioGRID) [PMID 27609421]; TSG101 (BioGRID) [PMID 20654576, 24284069, 26344197, 27609421, 35271311, 35831314]; UBC (IntAct) [PMID 26496610]; UBE2U (IntAct/BioGRID) [PMID 28514442, 33961781]; UBQLN2 (BioGRID) [PMID 33277362]; VPS25 (BioGRID) [PMID 35271311]; VPS28 (IntAct/BioGRID) [PMID 26186194, 26344197, 28514442, 33961781, 35271311, 35831314]; VPS37A (BioGRID) [PMID 20654576, 35831314].
MVB12A interacts with VPS37B (BioGRID) [PMID 24284069, 26344197, 35271311]; VPS37C (BioGRID) [PMID 24284069]; WARS1 (BioGRID) [PMID 26344197]; XPO1 (BioGRID) [PMID 26673895].
MVB12A is in a complex with TSG101 (IntAct) [PMID 14681455, 17145965, 18005716, 32424346]; VPS28 (IntAct) [PMID 14681455, 17145965, 18005716, 32424346]; VPS37A (IntAct) [PMID 14681455, 17145965, 18005716, 32424346]; VPS37B (IntAct) [PMID 14681455, 17145965, 18005716, 32424346]; VPS37C (IntAct) [PMID 14681455, 17145965, 18005716, 32424346]; VPS37D (IntAct) [PMID 14681455, 17145965, 18005716, 32424346].